Organism: Homo sapiens
Source: Enrichr library DisGeNET
Set type: genes associated with a disease
Resource: https://www.disgenet.org

Genes (31):
AKT1 AP2S1 APC CEL FGFR1 FLCN FUZ HMGA2 HNF1B KRAS MEN1 MFN2 MT-ND5 MT-TF MT-TH MT-TK MT-TL1 MT-TP MT-TQ MT-TS1 MT-TS2 MTOR NR4A2 PIK3CA PIK3CB
PIK3CD PIK3CG PNPLA6 PTEN SPRED1 VANGL2

Set: Lipomatosis
